# FAM19A3

Organism: Homo sapiens
Source: Enrichr library BioPlex 2017
Set type: proteins that physically interact with the named protein or belong to its complex
Resource: http://bioplex.hms.harvard.edu/

Genes (74):
- CSDE1 (cold shock domain containing E1)
- CBX5 (chromobox 5)
- BIRC2 (baculoviral IAP repeat containing 2)
- MAPK9 (mitogen-activated protein kinase 9)
- LRP11 (LDL receptor related protein 11)
- DPP9 (dipeptidyl peptidase 9)
- TCAF2 (TRPM8 channel associated factor 2)
- THNSL1 (threonine synthase like 1)
- PPP2R2D (protein phosphatase 2 regulatory subunit Bdelta)
- DPYSL2 (dihydropyrimidinase like 2)
- CTU2 (cytosolic thiouridylase subunit 2)
- PPP4R3A (protein phosphatase 4 regulatory subunit 3A)
- PPP4R3B (protein phosphatase 4 regulatory subunit 3B)
- MCMBP (minichromosome maintenance complex binding protein)
- SNX27 (sorting nexin 27)
- PPP2R1B (protein phosphatase 2 scaffold subunit Abeta)
- PPP2CA (protein phosphatase 2 catalytic subunit alpha)
- PASK (PAS domain containing serine/threonine kinase)
- SORL1 (sortilin related receptor 1)
- JPH1 (junctophilin 1)
- CAMK1 (calcium/calmodulin dependent protein kinase I)
- JMJD4 (jumonji domain containing 4)
- TRAPPC9 (trafficking protein particle complex subunit 9)
- NHLRC2 (NHL repeat containing 2)
- PPP4R2 (protein phosphatase 4 regulatory subunit 2)
- MANBA (mannosidase beta)
- UBP1 (upstream binding protein 1)
- FUOM (fucose mutarotase)
- TRAPPC1 (trafficking protein particle complex subunit 1)
- DPYSL5 (dihydropyrimidinase like 5)
- FAAP100 (FA core complex associated protein 100)
- ZC3HC1 (zinc finger C3HC-type containing 1)
- PRMT6 (protein arginine methyltransferase 6)
- FLAD1 (flavin adenine dinucleotide synthetase 1)
- PPP3CC (protein phosphatase 3 catalytic subunit gamma)
- LRP1B (LDL receptor related protein 1B)
- AHCYL1 (adenosylhomocysteinase like 1)
- PPP2R3B (protein phosphatase 2 regulatory subunit B''beta)
- COL6A2 (collagen type VI alpha 2 chain)
- ISCA1 (iron-sulfur cluster assembly 1)
- RIMOC1 (RAB7A interacting MON1-CCZ1 complex subunit 1)
- INSR (insulin receptor)
- ANKRD52 (ankyrin repeat domain 52)
- NDUFS1 (NADH:ubiquinone oxidoreductase core subunit S1)
- PALS2 (protein associated with LIN7 2, MAGUK p55 family member)
- TARBP1 (tRNA guanosine 2 -O-methyltransferase TARBP1)
- NUDCD1 (NudC domain containing 1)
- AHCYL2 (adenosylhomocysteinase like 2)
- MICA (MHC class I polypeptide-related sequence A)
- PPP1R10 (protein phosphatase 1 regulatory subunit 10)
- GGPS1 (geranylgeranyl diphosphate synthase 1)
- KDM1B (lysine demethylase 1B)
- LRP2 (LDL receptor related protein 2)
- FBN2 (fibrillin 2)
- CEP164 (centrosomal protein 164)
- RIOK2 (RIO kinase 2)
- KIF1A (kinesin family member 1A)
- PPP1R13L (protein phosphatase 1 regulatory subunit 13 like)
- TRAF2 (TNF receptor associated factor 2)
- HSD17B8 (hydroxysteroid 17-beta dehydrogenase 8)
- PBK (PDZ binding kinase)
- VHL (von Hippel-Lindau tumor suppressor)
- LDLR (low density lipoprotein receptor)
- PRMT7 (protein arginine methyltransferase 7)
- GATD1 (glutamine amidotransferase class 1 domain containing 1)
- FBLN1 (fibulin 1)
- MAPK14 (mitogen-activated protein kinase 14)
- MRC2 (mannose receptor C-type 2)
- PPP2R2A (protein phosphatase 2 regulatory subunit Balpha)
- TFCP2 (transcription factor CP2)
- GRN (granulin precursor)
- DHPS (deoxyhypusine synthase)
- IDE (insulin degrading enzyme)
- CRYZL1 (crystallin zeta like 1)
